# GW874091X

Organism: Homo sapiens
Source: Probes & Drugs

Targets (14):
- AKT2 (AKT serine/threonine kinase 2): inhibitor; biochemical pActivity 5.73
- ATM (ATM serine/threonine kinase): inhibitor; biochemical pActivity 6.54
- CAMK4 (calcium/calmodulin dependent protein kinase IV): inhibitor; biochemical pActivity 5.84
- CDK6 (cyclin dependent kinase 6): inhibitor; biochemical pActivity 5.81
- CDKL5 (cyclin dependent kinase like 5): inhibitor; biochemical pActivity 6.04
- COQ8A (coenzyme Q8A): inhibitor; biochemical pActivity 6.04
- CSNK1E (casein kinase 1 epsilon): inhibitor; biochemical pActivity 5.66
- CSNK2A1 (casein kinase 2 alpha 1): inhibitor; biochemical pActivity 5.61
- CSNK2A3 (casein kinase 2 alpha 3): inhibitor; biochemical pActivity 5.61
- MAP2K1 (mitogen-activated protein kinase kinase 1): inhibitor; biochemical pActivity 5.62
- MAP2K2 (mitogen-activated protein kinase kinase 2): inhibitor; biochemical pActivity 5.73
- NNT (nicotinamide nucleotide transhydrogenase): inhibitor; biochemical pActivity 5.81
- NQO1 (NAD(P)H quinone dehydrogenase 1): inhibitor; biochemical pActivity 5.91
- RIOK2 (RIO kinase 2): inhibitor; biochemical pActivity 5.64
